PMC4290788-1755-8794-7-S3-S3-S4.xlsx-ATC-SYMBOL ATM
Homo sapiens, Enrichr library Rummagene kinases

Study: PMC4290788
Set type: gene sets mined from supplementary tables of open-access papers
Resource: https://rummagene.com/

Genes (555):
ITCH, SSTR2, NME1, YBX1, SOCS3, MTOR, ABCB4, TRAF3IP2, KIR2DS2, WNT4, NFKBIA, FOXO3, AKT1, CREBBP, SST, CYP19A1, CDH1, AIF1, F8, PRB1, RHOD, TGFB1, PRB3, HMGA2, BCL2,
SHC1, FLT1, CHP1, STAB2, BAIAP2L1, HDAC11, CDK1, CDK3, AGFG1, IKBKB, SLC5A8, MKI67, DUSP26, PRRC2A, F5, ITGB1, ESR2, EREG, AXIN1, CSF1, PTH, CSF2, PIK3CB, TWIST1, CGB1,
AMT, HMGCR, RXFP2, SLC3A2, DSTN, FGFRL1, PPP1R13L, MTA2, PRH1, NANOG, DPP4, ESRRA, MUC1, RB1, SRI, LGALS3, MOK, HLA-DRB1, KIR2DP1, COL11A2, SOX9, NPM1, TCP1, KCNH2, IKBKG,
TSHR, MAPK9, INHBC, FUT8, VEGFA, PDGFC, NKX2-1, FGF12, GOT2, ENO2, TNFRSF10C, RAC1, MAP2K2, TMSB4X, SGSM3, MAPK1, TNFRSF8, BCR, FOXE1, BLMH, RELA, IL1A, CTSZ, KDR, ATG7,
PEBP1, KIR2DS4, DES, VEGFD, ZNRD2, RPS6KB1, CXCL1, RHOC, CD44, PTPRF, MAPK7, IDH1, E2F1, KIR3DL2, PGR, CCND1, ALB, CD46, CAMK2B, HLA-DRB3, ADRA2B, MCM5, GLB1, KAT5, BAX,
TRA, CREG1, PDPK1, UBE2C, KANK1, TAF1L, TNFRSF10A, CLU, POMC, BRAF, KRT4, SMARCB1, MGMT, CDK6, HDAC10, PIK3CD, MAPK14, BIK, AMD1, GEN1, PIK3CG, RBPJ, MAPK10, IDH2, PTK2B,
THBS1, BOK, DARS1, KRT14, EIF1, GADD45A, CRYAB, STUB1, ALDH1A1, CDKN1B, TGFBR1, SOAT1, CGB7, IL10, POU2F1, DNTT, NCOA4, HIF1A, RERE, KIR2DL3, CYCS, AURKC, CGB5, FGF5, RASSF1,
ODC1, CASP3, CXCL12, KIR3DL1, TK1, NPR1, E2F4, KIR2DL5B, PECAM1, CAT, SKP2, HGF, ERBB3, MBTPS1, CMAS, DFFB, EPHB2, SLC26A4, MAP3K1, MDM2, EGFR, CHKA, ATP5F1A, L1CAM, KLF4,
PTCH1, ADCY5, GADD45G, SFN, MAN2B1, SRC, MCL1, ATM, SLC45A3, ABCC1, SLC25A5, CD79A, PDGFRB, MMP2, NFKB1, BRD2, HK2, PSMB6, IL4, FES, KIT, MB, SOCS5, HDAC6, MAPK8,
AR, SOX2, RASA1, PTGS1, RXRG, MMP1, ACVRL1, CTSK, TOP2B, INSL3, SP1, CASP8, CTNNB1, CXCL2, POU5F1, EIF2S1, ALK, MAPK4, NANOGP8, TGFB3, TMEM37, PAX8, CYBA, FOXO4, VEGFC,
KIR3DP1, TFCP2L1, DUSP6, CYP2C18, PCNA, TP53, SMAD2, SLC5A5, GSS, KRT76, SERPINA3, ANGPTL4, ADCY7, SERPINB5, NUPR1, KIR2DS3, ACTN1, VSX1, KIR2DL2, GGPS1, STK32C, MAPK3, RAF1, POU5F1B, PTPRU,
ERBB2, MMP9, TGFBR2, CCDC80, BRD1, REG3A, TIMP1, CGB2, CALCA, ALDH1B1, GFAP, RAD50, PDGFA, NEUROD1, SAT1, HBE1, PDGFRL, KIR3DS1, NRAS, SERPINA1, TNFRSF10B, SLC2A1, REG3G, C3, NTRK1,
CD4, CCNA2, ABCG2, TG, TNF, CD68, KIR2DS5, PLD1, SOCS1, CDH5, DUT, NES, HDAC1, FN1, MAMLD1, PTHLH, CD163, BAG1, FGF2, STAT3, TAS2R38, TP63, TKT, HSPA8, CDKN2A,
CASP6, CDSN, CDK2, LAMC2, MCM7, PIGF, NANOGP1, ROCK1, SMAD7, PDPK2P, SNAI2, HLA-DRB4, CCNE2, KRT20, IL6, ABCB6, PPARA, EIF4E, BCL3, H3-5, PLAUR, AIFM2, RHOT2, FGF13, CDK4,
NRBP1, SSTR3, DAPK1, CCNB1, CFLAR, CSRP3, HRAS, RAN, TP53INP1, MET, SGCB, LDHB, PRH2, LDHA, SEC23IP, NR3C1, HDAC8, ADAMTS1, SPHK1, CEACAM19, KIR3DL3, CA9, CASP9, COPS5, S100A1,
IL2RA, SOD2, PKP4, VEGFB, AIFM1, TGM3, S100A4, TCF7L2, EZH2, PXN, B3GAT1, SSTR5, LEF1, IGF1R, TGFA, BLM, NFKBIL1, SLC6A7, TNFSF10, CEL, IL12A, CD40LG, PCYT1A, NUP62, PTX3,
KIR2DL4, CXCL3, AKAP1, TNFRSF10D, HLA-DRB5, RHOA, AURKB, RNASE4, TOP2A, ZHX2, LCN2, IGF1, KRT13, STMN1, KRT17, CABLES1, ABL1, ABCB1, INSL6, TENT4A, VIM, PLK1, PIN1, JUN, TPO,
CGB3, ZEB1, PLAU, LHB, CTSB, GDI2, PSMD9, MYH14, ESR1, CDKN1A, TERT, ABCD2, CYP2C9, DACT1, UBQLN1, DBT, EFNA5, HMGA1, CASP1, NOX4, MAP2K3, CDK19, KIR2DS1, CASP2, CGB8,
GCHFR, EP300, PTK2, SLC4A3, TAT, RHOB, MMP7, NOTCH1, MAP1LC3A, MAPK15, IL2RG, CYP2C19, PLOD1, KIR2DL1, CHEK1, KRT1, ESRRB, HSPB2, MED1, TSHB, PAQR7, NUCLEOLIN, ADRA1B, H3-3A, BCL2L1,
CHEK2, FUT4, PRB2, PARP1, CSF3, MCM6, TPCN1, PPARG, POMT1, UCHL1, F2R, AMFR, NOVA2, SLPI, PIK3CA, IL1B, RBL1, INSR, LOX, CHGA, AURKA, APOE, TAF1, EGF, NBN,
STXBP3, CCNA1, KRT7, FADD, LIF, TXK, MVP, CD8A, BSG, BMF, OGFR, PTEN, CEACAM21, SLC4A1, TOP1, HDAC3, CPAP, ILK, FOXM1, SSTR4, CCND3, PPBP, APAF1, GLYAT, RPS6,
PROM1, MRE11, FAS, FASLG, ERBB4, TEP1, HDAC9, MAP2K1, RBL2, ICAM1, TP73, HMGB1, CDK9, DDIT3, BECN1, RET, FTCD, RNASE1, FOXA1, BBS9, CST3, CYBB, SSTR1, PRB4, KIR2DL5A,
GDF15, CAV1, CXCR4, MAP3K2, TRAC
